# pre-mRNA binding

Organism: Macaca mulatta
Source: Gene Ontology annotations
Aspect: molecular function
Evidence codes: IEA electronic annotation

Binding to a pre-messenger RNA (pre-mRNA), an intermediate molecule between DNA and protein that may contain introns and, at least in part, encodes one or more proteins. Introns are removed from pre-mRNA to form a mRNA molecule.

Genes annotated directly: enables, IEA (14):
- ARGLU1 (arginine and glutamate rich 1)
- CELF1 (CUGBP Elav-like family member 1)
- CELF2 (CUGBP Elav-like family member 2)
- CELF4 (CUGBP Elav-like family member 4)
- DDX5 (DEAD-box helicase 5)
- HNRNPA1 (heterogeneous nuclear ribonucleoprotein A1)
- HNRNPU (heterogeneous nuclear ribonucleoprotein U)
- PTBP1 (polypyrimidine tract binding protein 1)
- RBM22 (RNA binding motif protein 22)
- SF3B1 (splicing factor 3b subunit 1)
- SRSF2 (serine and arginine rich splicing factor 2)
- SRSF6 (serine and arginine rich splicing factor 6)
- TRA2B (transformer 2 beta homolog)
- ZC3H14 (zinc finger CCCH-type containing 14)

Further genes annotated to more specific terms (21):
- RNPC3 (RNA binding region (RNP1, RRM) containing 3)
- PRPF39 (pre-mRNA processing factor 39)
- ZRSR2 (zinc finger CCCH-type, RNA binding motif and serine/arginine rich 2)
- SOX9 (SRY-box transcription factor 9)
- SF1 (splicing factor 1)
- HNRNPL (heterogeneous nuclear ribonucleoprotein L)
- RBM20 (RNA binding motif protein 20)
- ELAVL4 (ELAV like RNA binding protein 4)
- TARDBP (TAR DNA binding protein)
- SRP19 (signal recognition particle 19)
- SLBP (stem-loop histone mRNA binding protein)
- HNRNPA2B1 (heterogeneous nuclear ribonucleoprotein A2/B1)
- U2AF1L4 (U2 small nuclear RNA auxiliary factor 1 like 4)
- U2AF2 (U2 small nuclear RNA auxiliary factor 2)
- SNRPC (small nuclear ribonucleoprotein polypeptide C)
- EP300 (E1A binding protein p300)
- RBM24 (RNA binding motif protein 24)
- RBM41 (RNA binding motif protein 41)
- U2AF1 (U2 small nuclear RNA auxiliary factor 1)
- SLU7 (SLU7 homolog, splicing factor)
- RBPMS (RNA binding protein, mRNA processing factor)

Identifier: GO:0036002
Parent terms: is a RNA binding
Child terms with annotated genes: pre-mRNA 5'-splice site binding (2); pre-mRNA 3'-splice site binding (6); pre-mRNA branch point binding (1); histone pre-mRNA stem-loop binding (1); pre-mRNA intronic binding (11)
